Organism: Caenorhabditis elegans
Source: Gene Ontology annotations
Aspect: biological process
Evidence codes: IBA biological aspect of ancestor; IGI genetic interaction; IMP mutant phenotype

Genes annotated directly (2):
- hmt-1 (Heavy metal tolerance factor 1): involved in, IGI with pcs-1 PMID:20221439; IMP PMID:20221439
- pcs-1 (Glutathione gamma-glutamylcysteinyltransferase): involved in, IGI with hmt-1 PMID:20221439; IMP PMID:20221439; IBA

GO term: detoxification of copper ion
Any process that reduces or removes the toxicity of copper ion. These include transport of copper away from sensitive areas and to compartments or complexes whose purpose is sequestration of copper ion.
Identifier: GO:0010273
Parent terms: is a detoxification of inorganic compound; part of stress response to copper ion
